# dendritic cell antigen processing and presentation

Organism: Macaca mulatta
Source: Gene Ontology annotations
Aspect: biological process
Evidence codes: IEA electronic annotation

The process in which a dendritic cell expresses antigen (peptide or lipid) on its cell surface in association with an MHC protein complex.

Genes annotated directly (1):
- FCGR3 (Fc gamma receptor III): involved in, IEA

Further genes annotated to more specific terms (2):
MAMU-DRA, CLEC4A

Identifier: GO:0002468
Parent terms: is a antigen processing and presentation
Child terms with annotated genes: myeloid dendritic cell antigen processing and presentation (1); plasmacytoid dendritic cell antigen processing and presentation (1)
